Organism: Homo sapiens
Source: Harmonizome dataset DisGeNET Gene-Disease Associations
Set type: disease
Association: gene-disease associations curated from genetic association studies
Measurement: genetic association by data aggregation from genome-wide association and other genetic association studies

Genes (14):
BCR DNMT1 FGFR1 FIP1L1 JAK2 MYB MYC PDGFRA PDGFRB PTPN11 RAC1 STAT5A STAT5B ZMYM2

Set: Chromosome 8P11 Myeloproliferative Syndrome
Link: https://www.disgenet.org/browser/0/1/0/C3150773
